Organism: Mus musculus
Source: miEAA, GO Annotations indirect mature

microRNAs (35):
- mmu-miR-130b-3p
- mmu-miR-362-3p
- mmu-miR-9-5p
- mmu-miR-1a-3p
- mmu-miR-199a-5p
- mmu-miR-200a-3p
- mmu-miR-297b-3p
- mmu-miR-188-3p
- mmu-miR-467f
- mmu-miR-466l-3p
- mmu-miR-466n-3p
- mmu-miR-204-5p
- mmu-miR-466a-3p
- mmu-miR-29b-3p
- mmu-miR-181b-5p
- mmu-miR-2183
- mmu-miR-329-3p
- mmu-miR-669m-3p
- mmu-miR-466d-3p
- mmu-miR-466e-3p
- mmu-miR-146b-5p
- mmu-miR-34a-5p
- mmu-miR-3057-3p
- mmu-miR-467g
- mmu-miR-22-3p
- mmu-miR-568
- mmu-miR-466f-3p
- mmu-miR-7b-5p
- mmu-miR-29b-2-5p
- mmu-miR-195a-5p
- mmu-miR-466i-3p
- mmu-miR-217-5p
- mmu-miR-669f-3p
- mmu-miR-340-5p
- mmu-miR-138-5p

microRNA set: positive regulation of smooth muscle cell differentiation (GO:0051152)
